Set: Rupture of synovium
Species: Homo sapiens
Database: Enrichr library PheWeb 2019
Set type: genes mapped to variants associated with a trait
Resource: http://pheweb.sph.umich.edu/

Genes (18):
ANXA13, BEST1, CDH11, CNTN5, DNAJC15, FSTL5, FTH1, MECOM, MSI2, PBX1, PLAUR, QKI, RASGEF1B, RSPH3, SRRM5, TFDP2, ZMAT4, ZNF428
